# peptidoglycan biosynthetic process

Organism: Pseudomonas aeruginosa PAO1
Source: Gene Ontology annotations
Aspect: biological process
Evidence codes: IBA biological aspect of ancestor; IDA direct assay; IEA electronic annotation

The chemical reactions and pathways resulting in the formation of peptidoglycans, any of a class of glycoconjugates found in bacterial cell walls and consisting of long glycan strands of alternating residues of beta-(1,4) linked N-acetylglucosamine and N-acetylmuramic acid, cross-linked by short peptides.

Genes annotated directly (7):
- glmM (phosphoglucosamine mutase): involved in, IDA PMID:10913078; IBA; IEA
- mrcB (penicillin-binding protein 1B): involved in, IEA; IBA
- PA0378 (monofunctional biosynthetic peptidoglycan transglycosylase): involved in, IEA; IBA
- PA0788 (hypothetical protein): involved in, IBA
- PA3047 (D-alanyl-D-alanine carboxypeptidase): involved in, IDA PMID:25495032
- PA3460 (acetyltransferase): involved in, IBA
- PA4423 (hypothetical protein): involved in, IBA

Genes annotated directly: involved in, IEA (17):
rodA, PA2963, ftsI, murG, PA0732, pbpC, alr, mraY, pbpA, uppS, murB, ftsW, PA3756, dacC, PA2854, glmU, mpl

Genes annotated directly: involved in, IBA; IEA (10):
ddlA, ddlB, murA, murC, murD, murE, murF, murI, PA4562, ponA

Identifier: GO:0009252
Synonyms: murein biosynthesis; murein biosynthetic process; peptidoglycan anabolism; peptidoglycan biosynthesis; peptidoglycan formation; peptidoglycan synthesis
Parent terms: is a peptidoglycan metabolic process; is a glycosaminoglycan biosynthetic process; is a cell wall macromolecule biosynthetic process; part of peptidoglycan-based cell wall biogenesis
Child terms with annotated genes: peptidoglycan-protein cross-linking (2)
